Set: Airway Disease
Species: Homo sapiens
Database: Harmonizome dataset DisGeNET Gene-Disease Associations
Link: https://www.disgenet.org/browser/0/1/0/C0699949
Set type: disease
Association: gene-disease associations curated from genetic association studies
Measurement: genetic association by data aggregation from genome-wide association and other genetic association studies

Genes (194):
ACTB, ADAMTS12, ADAMTS3, ADRB1, ADRB2, AGR2, AHR, AKR1B1, ANO1, APOE, ARID3B, ARRB2, ATF3, ATF6, ATP12A, AVP, BDNF, BMAL1, BPI, BPIFA1, C3, CA12, CAV1, CCL11, CCL2,
CCL24, CCL26, CCN2, CCR1, CCR3, CCR8, CD163, CD1D, CD28, CD300LF, CD36, CD38, CFTR, CHI3L1, CHIA, CIRBP, CLCA1, CLOCK, CST9, CTH, CTNNB1, CXCL10, CXCL8, CXCR2, CXCR4,
CYSLTR1, CYSLTR2, DLL4, DNER, DUSP1, EBI3, EGF, EGFR, EHF, ERN2, EZR, F2RL1, FEV, FFAR1, FGFR4, FLG, FOXO1, FOXP3, GABPA, GIMAP5, GJA1, GORASP1, HAS2, HDAC2, HDAC9,
HDC, HLA-DQB1, HLA-DRB1, HMGB1, HRH1, HSP90AA1, ICAM1, IFNA1, IFNA13, IFNG, IFNL2, IGF1, IGF1R, IL10, IL13, IL13RA2, IL15, IL17A, IL17F, IL17RB, IL18, IL18R1, IL19, IL1A, IL1B,
IL2, IL20, IL22, IL25, IL2RA, IL2RB, IL33, IL4, IL4R, IL5, IL6, IL9, ISG20, ITGA4, ITGAE, ITGAM, ITGAX, ITGB2, JAK1, KLF2, LAMB1, LGALS1, LTB, LTB4R2, MAPK13,
MAPKAPK2, MARCKS, MMP1, MT-CO2, MUC5AC, MUC5B, MYDGF, NFE2L2, NGF, NLRP3, NOTCH2, ORMDL3, P2RY12, PARP14, PCLAF, PCNA, PDCD1LG2, PDE4A, PDE5A, POSTN, PPARG, PPM1K, PRKCA, PRKCB, PRRT2,
PTAFR, PTGDR2, PTGS2, PTPA, RELA, RGS2, RNASE3, RXFP1, SCGB1A1, SCGB3A2, SEMA3E, SFTPA1, SFTPA2, SFTPC, SFTPD, SLC26A4, SLC26A9, SLC8A1, SLPI, SMAD3, SOD1, SPP1, STARD7, STAT3, STAT5A,
STAT5B, STAT6, SYT1, SYTL3, TAS2R38, TGFB1, TICAM1, TIPE2, TLR4, TMPRSS11D, TNF, TNNI3, TREM1, TRPC3, TRPV1, TSLP, TYROBP, VEGFA, WNK1
